# L-glutamate transmembrane transporter activity

Organism: Homo sapiens
Source: Harmonizome dataset GO Molecular Function Annotations 2025
Set type: molecular function
Association: gene-molecular function associations from curated gene annotations
Measurement: association by literature curation

Catalysis of the transfer of L-glutamate from one side of a membrane to the other. L-glutamate is the anion of 2-aminopentanedioic acid. (Gene Ontology, GO_0005313)

Genes (14):
- SLC17A6 (solute carrier family 17 member 6)
- SLC17A7 (solute carrier family 17 member 7)
- SLC17A8 (solute carrier family 17 member 8)
- SLC1A1 (solute carrier family 1 member 1)
- SLC1A2 (solute carrier family 1 member 2)
- SLC1A3 (solute carrier family 1 member 3)
- SLC1A6 (solute carrier family 1 member 6)
- SLC1A7 (solute carrier family 1 member 7)
- SLC25A12 (solute carrier family 25 member 12)
- SLC25A13 (solute carrier family 25 member 13)
- SLC25A18 (solute carrier family 25 member 18)
- SLC25A22 (solute carrier family 25 member 22)
- SLC38A6 (solute carrier family 38 member 6)
- SLC7A11 (solute carrier family 7 member 11)

Link: http://amigo.geneontology.org/amigo/term/GO:0005313
